Organism: Homo sapiens
Source: TransmiR v3, ChIP-seq

Level 1: binding at a predicted promoter (52):
- hsa-mir-6724-4
- hsa-mir-4667
- hsa-mir-8078
- hsa-mir-607
- hsa-mir-12136
- hsa-mir-4684
- hsa-mir-571
- hsa-mir-4681
- hsa-mir-12128
- hsa-mir-6859-2
- hsa-mir-2861
- hsa-mir-6724-1
- hsa-mir-1224
- hsa-mir-4729
- hsa-mir-4477a
- hsa-mir-101-1
- hsa-mir-9851
- hsa-mir-7846
- hsa-mir-3133
- hsa-mir-8077
- hsa-mir-10396a
- hsa-mir-3197
- hsa-mir-3187
- hsa-mir-1302-10
- hsa-mir-5688
- hsa-mir-6815
- hsa-mir-9899
- hsa-mir-6724-2
- hsa-mir-4745
- hsa-mir-10396b
- hsa-mir-7112
- hsa-mir-3960
- hsa-mir-92b
- hsa-mir-10401
- hsa-mir-3648-2
- hsa-mir-4317
- hsa-mir-4442
- hsa-mir-6829
- hsa-mir-3671
- hsa-mir-330
- hsa-mir-6860
- hsa-mir-3650
- hsa-mir-3065
- hsa-mir-7973-2
- hsa-mir-6129
- hsa-mir-8089
- hsa-mir-572
- hsa-mir-548ar
- hsa-mir-3648-1
- hsa-mir-6724-3
- hsa-mir-663a
- hsa-mir-606

Level 2: binding at a promoter supported by high-throughput data (42):
- hsa-mir-1910
- hsa-mir-621
- hsa-mir-585
- hsa-mir-4749
- hsa-mir-345
- hsa-mir-3941
- hsa-mir-218-2
- hsa-mir-4428
- hsa-mir-4715
- hsa-mir-6124
- hsa-mir-3194
- hsa-mir-4668
- hsa-mir-4648
- hsa-mir-4320
- hsa-mir-1305
- hsa-mir-3616
- hsa-mir-7152
- hsa-mir-3680-1
- hsa-mir-3973
- hsa-mir-4485
- hsa-mir-1273d
- hsa-mir-7843
- hsa-mir-210
- hsa-mir-3198-1
- hsa-mir-4499
- hsa-mir-6075
- hsa-mir-1825
- hsa-mir-4632
- hsa-mir-6859-3
- hsa-mir-7107
- hsa-mir-1271
- hsa-mir-943
- hsa-mir-6079
- hsa-mir-4654
- hsa-mir-566
- hsa-mir-5096
- hsa-mir-556
- hsa-mir-1289-2
- hsa-mir-5691
- hsa-mir-4758
- hsa-mir-576
- hsa-mir-6866

Transcription factor: MCM3 (minichromosome maintenance complex component 3)
